transcription by RNA polymerase II
Homo sapiens, miEAA, miRPathDB GO Biological process mature

microRNAs (258):
hsa-let-7a-3p, hsa-let-7a-5p, hsa-let-7b-3p, hsa-let-7b-5p, hsa-let-7c-5p, hsa-let-7f-1-3p, hsa-let-7f-2-3p, hsa-let-7g-3p, hsa-miR-100-5p, hsa-miR-101-3p, hsa-miR-103a-3p, hsa-miR-106a-5p, hsa-miR-106b-5p, hsa-miR-107, hsa-miR-10a-3p, hsa-miR-10b-5p, hsa-miR-1179, hsa-miR-1181, hsa-miR-1185-1-3p, hsa-miR-1185-2-3p, hsa-miR-1229-3p, hsa-miR-1246, hsa-miR-1252-3p, hsa-miR-1255a, hsa-miR-1255b-5p,
hsa-miR-1257, hsa-miR-125a-5p, hsa-miR-125b-5p, hsa-miR-126-3p, hsa-miR-1277-5p, hsa-miR-128-1-5p, hsa-miR-128-3p, hsa-miR-130a-3p, hsa-miR-130b-3p, hsa-miR-1321, hsa-miR-133b, hsa-miR-135a-5p, hsa-miR-135b-5p, hsa-miR-138-5p, hsa-miR-139-5p, hsa-miR-140-5p, hsa-miR-141-3p, hsa-miR-143-3p, hsa-miR-144-3p, hsa-miR-144-5p, hsa-miR-145-5p, hsa-miR-146a-3p, hsa-miR-146a-5p, hsa-miR-148a-3p, hsa-miR-153-3p,
hsa-miR-155-3p, hsa-miR-155-5p, hsa-miR-15a-5p, hsa-miR-15b-5p, hsa-miR-17-3p, hsa-miR-17-5p, hsa-miR-181a-5p, hsa-miR-181b-5p, hsa-miR-181c-5p, hsa-miR-181d-5p, hsa-miR-182-5p, hsa-miR-184, hsa-miR-185-5p, hsa-miR-186-5p, hsa-miR-18a-5p, hsa-miR-18b-5p, hsa-miR-190a-3p, hsa-miR-195-5p, hsa-miR-196b-5p, hsa-miR-198, hsa-miR-199a-5p, hsa-miR-199b-5p, hsa-miR-19a-3p, hsa-miR-19b-3p, hsa-miR-200a-3p,
hsa-miR-200a-5p, hsa-miR-200b-3p, hsa-miR-200b-5p, hsa-miR-200c-3p, hsa-miR-202-3p, hsa-miR-203a-3p, hsa-miR-204-5p, hsa-miR-205-5p, hsa-miR-2054, hsa-miR-206, hsa-miR-20a-5p, hsa-miR-20b-5p, hsa-miR-21-5p, hsa-miR-211-5p, hsa-miR-2110, hsa-miR-212-3p, hsa-miR-214-3p, hsa-miR-215-5p, hsa-miR-218-5p, hsa-miR-22-3p, hsa-miR-221-3p, hsa-miR-222-3p, hsa-miR-223-3p, hsa-miR-2277-5p, hsa-miR-23a-3p,
hsa-miR-23b-3p, hsa-miR-24-3p, hsa-miR-25-3p, hsa-miR-26a-5p, hsa-miR-27a-3p, hsa-miR-27b-3p, hsa-miR-296-3p, hsa-miR-29a-3p, hsa-miR-29b-3p, hsa-miR-29c-3p, hsa-miR-300, hsa-miR-301a-3p, hsa-miR-301a-5p, hsa-miR-301b-3p, hsa-miR-301b-5p, hsa-miR-302a-5p, hsa-miR-30b-5p, hsa-miR-30c-5p, hsa-miR-30d-5p, hsa-miR-30e-5p, hsa-miR-31-5p, hsa-miR-3150a-3p, hsa-miR-3153, hsa-miR-3162-3p, hsa-miR-3175,
hsa-miR-3177-3p, hsa-miR-3191-5p, hsa-miR-32-5p, hsa-miR-320b, hsa-miR-320c, hsa-miR-329-5p, hsa-miR-339-3p, hsa-miR-33a-5p, hsa-miR-342-5p, hsa-miR-34a-3p, hsa-miR-34b-5p, hsa-miR-34c-5p, hsa-miR-3616-3p, hsa-miR-363-3p, hsa-miR-367-3p, hsa-miR-3680-3p, hsa-miR-3692-3p, hsa-miR-376a-3p, hsa-miR-376b-3p, hsa-miR-378a-3p, hsa-miR-381-3p, hsa-miR-3921, hsa-miR-3925-3p, hsa-miR-410-3p, hsa-miR-422a,
hsa-miR-423-5p, hsa-miR-424-5p, hsa-miR-425-3p, hsa-miR-4262, hsa-miR-429, hsa-miR-4295, hsa-miR-4302, hsa-miR-4325, hsa-miR-4467, hsa-miR-4509, hsa-miR-450b-5p, hsa-miR-452-5p, hsa-miR-4524a-5p, hsa-miR-4524b-5p, hsa-miR-454-3p, hsa-miR-4653-5p, hsa-miR-4664-5p, hsa-miR-4666a-3p, hsa-miR-4671-5p, hsa-miR-4712-5p, hsa-miR-4756-5p, hsa-miR-4762-5p, hsa-miR-4768-5p, hsa-miR-488-5p, hsa-miR-490-5p,
hsa-miR-491-5p, hsa-miR-494-3p, hsa-miR-495-3p, hsa-miR-497-5p, hsa-miR-5011-5p, hsa-miR-503-3p, hsa-miR-503-5p, hsa-miR-505-5p, hsa-miR-507, hsa-miR-515-5p, hsa-miR-518c-3p, hsa-miR-519a-3p, hsa-miR-519c-3p, hsa-miR-519d-3p, hsa-miR-520d-5p, hsa-miR-524-5p, hsa-miR-541-5p, hsa-miR-548ac, hsa-miR-548ae-3p, hsa-miR-548ah-3p, hsa-miR-548aj-3p, hsa-miR-548am-3p, hsa-miR-548aq-3p, hsa-miR-548at-5p, hsa-miR-548j-3p,
hsa-miR-548l, hsa-miR-548n, hsa-miR-548x-3p, hsa-miR-557, hsa-miR-5681a, hsa-miR-5681b, hsa-miR-5692a, hsa-miR-574-3p, hsa-miR-590-5p, hsa-miR-604, hsa-miR-605-3p, hsa-miR-607, hsa-miR-6083, hsa-miR-619-3p, hsa-miR-624-3p, hsa-miR-638, hsa-miR-646, hsa-miR-6512-5p, hsa-miR-656-3p, hsa-miR-664a-3p, hsa-miR-6731-5p, hsa-miR-6732-5p, hsa-miR-6733-5p, hsa-miR-6739-5p, hsa-miR-6763-5p,
hsa-miR-6777-5p, hsa-miR-6809-3p, hsa-miR-6820-5p, hsa-miR-6825-5p, hsa-miR-6826-5p, hsa-miR-6832-3p, hsa-miR-6833-3p, hsa-miR-6838-5p, hsa-miR-6878-5p, hsa-miR-6885-5p, hsa-miR-6887-5p, hsa-miR-6889-5p, hsa-miR-708-5p, hsa-miR-7159-5p, hsa-miR-744-5p, hsa-miR-766-3p, hsa-miR-770-5p, hsa-miR-7844-5p, hsa-miR-8076, hsa-miR-8085, hsa-miR-877-5p, hsa-miR-889-3p, hsa-miR-9-3p, hsa-miR-9-5p, hsa-miR-92a-1-5p,
hsa-miR-92a-2-5p, hsa-miR-92a-3p, hsa-miR-92b-3p, hsa-miR-93-5p, hsa-miR-942-5p, hsa-miR-95-5p, hsa-miR-98-3p, hsa-miR-98-5p
